# ZNF572 (zinc finger protein 572)

Organism: Homo sapiens
Source: ChEA3 tissue library, breast
Content: genes co-expressed with the factor in samples of this tissue

Co-expressed genes (300):
APPBP2, TRIM37, RPS6KB1, NRAS, TLK2, SIKE1, CSDE1, SPTSSB, DHX40, ZNF217, EPB41L5, USP32, MED13, BRIP1, HEATR6, INTS2, TRIQK, NBN, NMD3, PSMD6, PPM1D, TUBD1, PRELID3B, RNF139, NCOA3,
ZFP1, HENMT1, SPOPL, BCAS2, MREG, TOP2B, CEP15, PRMT6, ZDHHC20, BAGE2, EIF4B, ZNF627, CHD6, HIPK1, SACK1B, NRCAM, SMG8, B3GALNT1, ATP9A, HMGN1, ZNF12, THOC7, ADAMTS19, DDX6, ZFP62,
ISOC1, LMBR1, SYTL2, SLC9A2, CAND1, DMRTA1, CLTC, TBK1, SMARCD2, PPP6R3, CPNE3, SLC25A24, AP4E1, ARPP19, PLEKHF2, TRPM7, ZNF75D, ARHGAP12, TPTE, FAM106DP, INPP4B, SP3, DPY19L4, RP3-382I10.7, PARD6B,
RBAK, ASB7, SKA2, CCDC170, NELFCD, TYW2, COIL, FTSJ3, RP11-382A20.3, ATMIN, RAB22A, ZMYND11, CSTF1, LRRC37A16P, RPL30, SLC35A1, BCAS3, SIX4, DCDC2, PRKAR1A, KRT18, SETD3, ZMYM2, GPHRB, PPP1R15B,
RPE, RMDN1, MYO5C, ZNF845, MAP10, HECTD1, UBE4A, KDM5B, FAM120AOS, GAPVD1, OSGIN2, NOL11, CDYL2, ANKRD18EP, PFDN4, DCLRE1B, ZBTB6, TMED8, TATDN1, CCDC117, DCP2, GPD1L, SYTL5, ZNF510, LEO1,
DSCAM, OTUD6B, SOCS4, GFRA1, BAG5, ZNF443, TSPYL1, DCPH1, TBC1D30, SYT10, MTMR4, MB21D2, TDRKH, NSMCE2, ZNF410, GLRX5, SETDB1, PPP1R3D, RMND1, FAM91A1, DDX43, SNX4, SPPL2A, BRWD1, COG3,
GRHL2, SMIM14, ATAD2B, FAM185A, SCAF8, CERS2, EEIG2, SAMD15, GSKIP, DMXL2, CCDC47, GNA13, VSIG10, KLHL12, ZNF138, ANKIB1, VANGL1, SLC38A1, H3C6, IREB2, RGS9BP, H3C8, NUCKS1, PSPC1, FAM199X,
ZNF252P, BOD1, C3orf38, GID8, RBM12B, ALG10, TOGARAM1, ERCC6L2, CMTR2, AP1G1, STYX, PDIK1L, WWOX, SKIC8, RAD51C, FAM171B, NRIP1, SLC7A2, ZNF287, FREM2, STX6, NECAB1, AGGF1, MAP4K3, DPM1,
GABPB1, ZFP90, PCDHA11, ZNF148, ZBTB33, GTF2IP4, RP11-146B14.1, ZNF564, ORC5, UGDH, MAPK6, TCFL5, ZNF14, TASP1, AP4B1, RTF2, ZNF254, HNRNPH2, ZNF433, HLTF, CCNT1, RRM2B, STRBP, TAF11, ATG2B,
ZNF624, VTI1B, SUMO3, SRSF1, VIRMA, RAD54B, PLCB1, BEND3P1, HTR1E, EXOC6, CRNKL1, PDS5B, DNAJC22, LXN, KLHL28, KBTBD7, RANBP17, EIF3E, BAMBI, ADRA2C, RP5-1049G16.4, TAF7, UBFD1, GOLGA5, ATXN7L3B,
RAB39B, ZBTB26, FUT9, RP11-556O9.4, AZIN1, SYNJ2BP, ALDH5A1, RRN3, TMEM64, ZDHHC23, ZBTB2, TMEM150C, LRRC1, DCAF13, GAN, TADA1, SPICE1, MIER3, POLR3C, STAG1, ANKRD46, H3-3B, H1-5, TRIM33, LYSET,
SLC2A3P4, ADGRG6, NSD1, TBX2, LPCAT1, TFAP2C, WDR20, SEMA3C, PPP4R2, ARID2, DNAAF2, OXR1, ZBTB1, MATR3, SF3B3, CTCF, ZNF484, PPM1A, E2F6, USP37, ZNF322, AKR1E2, EMP2, SULF2, PCCB
